# brain hemorrhage

Organism: Homo sapiens
Source: Harmonizome dataset GAD Gene-Disease Associations
Set type: disease
Association: gene-disease associations curated from genetic association studies
Measurement: genetic association by data aggregation from genome-wide association and other genetic association studies

disease cluster belonging to disease group cardiovascular (Genetic Association Database)

Genes (8):
- ITGA2 (integrin subunit alpha 2)
- VCAN (versican)
- GP1BA (glycoprotein Ib platelet subunit alpha)
- APOH (apolipoprotein H)
- SERPINE1 (serpin family E member 1)
- ITGB3 (integrin subunit beta 3)
- ADD1 (adducin 1)
- NOS3 (nitric oxide synthase 3)
